# unsaturated fatty acid biosynthetic process

Organism: Homo sapiens
Source: Harmonizome dataset GO Biological Process Annotations 2025
Set type: biological process
Association: gene-biological process associations from curated gene annotations
Measurement: association by literature curation

The chemical reactions and pathways resulting in the formation of an unsaturated fatty acid, any fatty acid containing one or more double bonds between carbon atoms. (Gene Ontology, GO_0006636)

Genes (16):
PTGES3, DEGS1, DECR2, PTGDS, SCD5, ALOX12, PTGES2, ALOX15B, PTGIS, AKR1C3, CBR1, MUSK, DOK7, ALOX15, SCD, TBXAS1

Link: http://amigo.geneontology.org/amigo/term/GO:0006636
